Disease: combined oxidative phosphorylation deficiency 26
Species: Caenorhabditis elegans
Database: Alliance of Genome Resources disease annotations
Description: A combined oxidative phosphorylation deficiency that has material basis in homozygous or compound heterozygous mutation in the TRMT5 gene on chromosome 14q23.1.
Identifier: DOID:0111490
Synonyms: COMBINED OXIDATIVE PHOSPHORYLATION DEFECT TYPE 26; COXPD26; peripheral neuropathy with variable spasticity, exercise intolerance, and developmental delay; PNSED; TRMT5-RELATED CONDITION
Parent terms: is a autosomal recessive disease; is a combined oxidative phosphorylation deficiency
Evidence codes: IEA electronic annotation

Associated genes (1):
- C53A5.17 (tRNA (guanine(37)-N(1))-methyltransferase): implicated via orthology, IEA based on TRMT5 (Hsa)
